TTC19
Homo sapiens, miEAA, NPInter mature

microRNAs (41):
hsa-miR-4305, hsa-miR-548n, hsa-miR-1287-5p, hsa-miR-548l, hsa-miR-205-3p, hsa-miR-942-5p, hsa-miR-130b-3p, hsa-miR-384, hsa-miR-582-3p, hsa-miR-1227-3p, hsa-miR-223-3p, hsa-miR-4286, hsa-miR-888-3p, hsa-miR-1179, hsa-miR-181a-2-3p, hsa-miR-548e-3p, hsa-miR-432-3p, hsa-miR-1263, hsa-miR-934, hsa-miR-3171, hsa-miR-548q, hsa-miR-323a-3p, hsa-miR-548a-3p, hsa-miR-548g-3p, hsa-miR-511-5p,
hsa-miR-3186-3p, hsa-miR-629-3p, hsa-miR-548x-3p, hsa-miR-2117, hsa-miR-1246, hsa-miR-26a-1-3p, hsa-miR-3145-3p, hsa-miR-1236-3p, hsa-miR-141-3p, hsa-miR-548f-3p, hsa-miR-218-1-3p, hsa-miR-3177-3p, hsa-miR-10a-3p, hsa-miR-532-3p, hsa-miR-374a-3p, hsa-miR-26a-2-3p
